Organism: Homo sapiens
Source: Harmonizome dataset TargetScan Predicted Nonconserved microRNA Targets
Set type: microRNA
Association: target gene-microRNA associations predicted using nonconserved miRNA seed sequences
Measurement: association by computational motif search

Genes (282):
UBE2L6 DOK3 LRRC56 CCSAP IER2 ERICH4 FGD5 NLGN4X NPAP1 CHM SCNN1D ZNF671 ZNF91 PKNOX2 SLF2 CREBZF FAIM2 NOP58 TCF19 GFI1 SOST ST8SIA5 PSMB5 CNTN2 ALLC
ATP2A3 TBC1D22A CYP11B1 LINC01465 F2RL3 STK32C PPP1R9B COX6A2 SIRAL2 MSANTD1 LDLRAP1 GRAPL POLR2E ZMYND8 KCNQ4 TNPO2 DEXI GJD3 PRPF38A CSF1 PBRM1 PRKCE SSX2IP LHX1 OPRL1
CMTM3 SNX8 CBFA2T3 PLXNC1 LSS UGT3A2 FAM32A TBC1D5 DENND1A RAC1 RBAK YJU2B FGFRL1 PCTP LGI3 DUSP6 GALNT10 TMEM35A LATS2 SYT2 PAIP2B SYT5 GOT1 FNDC1 SLC31A1
CCAR2 AP1B1 CUL1 ZNF497 SEPTIN5 RIBC1 OR11A1 CSE1L RGPD1 APEX2 WNT4 SLC39A3 ATCAY BAG4 GDI2 PLB1 ANO2 EDNRB IL6R KPNA3 MUC1 MTDH DLGAP2 HAS2 SHC4
TBX22 PER2 MTMR7 GDF11 LINC02915 ZFHX2 NALF1 SLC6A2 SIK1 LRRC47 ABHD3 H1-0 DEUP1 INSYN2B PCDHB3 TM9SF4 APEH SOX12 TNRC6A NAT2 CD84 PATE3 GUF1 NCBP3 PHF13
IFNAR1 LMBR1 UXS1 PPP2R2D HIBADH ADAM28 BUB1B RCL1 PIGM CDY1B ADGRG7 MTUS2 ESPNL FSTL3 EPCAM LINC02870 CDY1 EHF SRA1 VPS35 SPOCK1 PRKRIP1 VPS37A ADAM2 MORC3
NCAM1 CEP135 ADK PAX9 KERA MED14 TAX1BP1 PGGT1B CHORDC1 PPP1R13B RMI2 SENP7 NTRK2 MACF1 GCSAM CLCN6 CD58 DDX20 CNTNAP2 MTTP MYH10 SLC12A3 MAPK11 PIK3C2G IL23R
BIRC3 ZER1 RRAGD TFF1 TMEM214 MAB21L2 EYS FARP2 LILRA5 RPAP3 LAIR1 RCBTB1 RARS1 ARPP19 RAB4A PPP1R14D GCNT4 SMC5 COPS8 TCP1 RNF182 IL17RE BMERB1 SPIDR DIRAS2
SAMSN1 XRCC4 KRT24 ZKSCAN3 GRHPR TCP10L MAPK9 CPOX ANKRD44 ACACA PLET1 MAFG DAD1 CXCL11 PDLIM3 KMT2C FAP SPATA31D4 DTWD1 GDAP1 POU5F1B FCAR OR52D1 EID1 FAM111B
CDH26 CTXN2 ZNF337 SLCO4A1 RACGAP1 MCM2 ALG1L2 POLI HAUS7 PRAMEF17 JUNB ATG10 PAX6 KRTAP4-11 GAD2 CACYBP KRTAP4-8 PDE4DIP TMED4 SIX4 KLHL32 CTSS EMD RTN1 POU5F1
SMLR1 MMP13 MS4A6A PHGR1 DSTYK NCSTN COL4A6 ELAVL3 C5orf24 PRAMEF16 ARTN TTC39C NPRL2 BICD2 CRACDL AQP6 ENTPD8 TASOR DRD1 ABCA3 C2CD4B PITX2 RASA3 PLEKHG7 EMSY
VAV2 FIGNL1 SLC15A2 ERAS ACAD10 SEC14L2 LAMA3

Set: hsa-miR-4669
Link: http://www.targetscan.org/cgi-bin/targetscan/vert_70/targetscan.cgi?mirg=hsa-miR-4669
